# L27 domain binding

Organism: Macaca mulatta
Source: Gene Ontology annotations
Aspect: molecular function
Evidence codes: IEA electronic annotation

Binding to a L27 domain of a protein. L27 is composed of conserved negatively charged amino acids and a conserved aromatic amino acid. L27 domains can assemble proteins involved in signaling and establishment and maintenance of cell polarity into complexes by interacting in a heterodimeric manner.

Genes annotated directly (3):
- DLG1 (discs large MAGUK scaffold protein 1): enables, IEA
- LIN7A (lin-7 homolog A, crumbs cell polarity complex component): enables, IEA
- LIN7C (lin-7 homolog C, crumbs cell polarity complex component): enables, IEA

Identifier: GO:0097016
Parent terms: is a protein domain specific binding
